# THAP6 (THAP domain containing 6)

Organism: Homo sapiens
Source: ChEA3 tissue library, muscle
Content: genes co-expressed with the factor in samples of this tissue

Co-expressed genes (300):
ZNF674 ZNF791 GPALPP1 ZNF429 PXMP4 AMN1 ZNF383 TMEM116 ZNF527 ZNF506 DPH6 ZBTB25 KIN ZNF546 MTO1 ZNF100 DLEU1 ZNF280D GPR155 SHPRH ZNF585A SGK3 MCPH1 PUS10 TAF8
GTPBP10 YIPF6 HYKK GABPB2 AK9 ZNF440 CASP10 C17orf75 MTPAP YAF2 ZNF713 CCDC91 PPP5D1P LINS1 ZC3H8 XPNPEP3 ZNF225 TCEANC2 LY9 RPS6KA5 CATSPER2 MTFMT ZNF570 TMEM192 ZNF774
MEIOC CCDC66 KRABD5 SANBR CCDC171 ARL17B DRC8 ATG10 ABCC9 RP11-111M22.2 ZNF493 ZNF891 ZNF44 TCF23 LRRC57 ZNF665 ZNF347 HINFP USP15 SLC35E3 RP11-386I23.1 PSMG4 ETFBKMT TSEN2 LRRC28
BCLAF3 NANOG AC024560.3 UGT1A1 ZFP14 FAM227B FRA10AC1 FMO5 ICE2 HEMK2 METTL2B AKR1B15 MPLKIP ZNF483 POC1B CCDC30 RP11-9J18.1 LRTOMT METTL8 COX18 EFCAB5 HCAR1 KIR3DX1 CCL28 RP11-307A17.2
ZNF595 CDKL3 USP8 CTD-2554C21.2 DMAC2L FBXO48 C2orf92 MCF2L2 TSPAN10 C2orf81 KANSL1L ZNF430 TMEM236 ZNF626 SLC25A16 DNAJC24 ZNF549 CCDC144BP GOSR1 PTCD2 ZNF234 SPIB PAAF1 IL12RB1 CTCFL
DBT SLC27A5 INO80C ASCC1 ZNF605 FAM227A MIGA1 TYW5 C15orf40 FAM47E ZNF101 LRRC74B ALG11 EPC1 NAPG FAM221A SPATA6L TCEANC SPRYD4 MBD5 ZC3H12D TMEM106B C12orf60 CYP1A2 ZNF7
TTC7B TPK1 ACSL6 C4BPB AP3B2 NPFFR1 SCAI C12orf76 MLANA NKAP CYP4F8 FYB2 GPLD1 ZNF37A ZNF264 MRPS17P1 CLEC2D C9orf85 ZNF844 ZNF480 ASPA POU5F2 OLA1P3 SLFN12L LINC02898
FERRY3 ZNF571 THUMPD1 RP11-484L7.2 ZNF26 ZNF431 ZNF675 ZNF540 TRIM73 SH2D3A ZNF445 AL354822.1 WHAMMP3 TMC2 PLEKHD1 UBE3D ZNF793 CARF ZNF283 FBXL20 ZNF250 PDE6A SPP2 COL28A1 NOPCHAP1
ZNF780A TIGD1 ABRAXAS1 ZNF490 RNF125 ZNF70 HTRA4 CMSS1 RP5-1000K24.2 ZBTB8B PDE12 SLC14A2 RP11-226E21.4 ERVW-1 SLC60A2 CA5A DNAI4 KLF8 SMIM8 UPB1 RP11-231P20.2 SSTR2 CYB5R5 NWD1 AC073333.1
LCLAT1 TPH2 IKZF3 ESCO1 PIAS2 AC000367.1 ZNF273 TRAPPC2 NFX1 NUDT6 CFAP221 BKGD MTRFR RBM28 UBXN2A ZNF382 CFAP97D1 ZNF568 ZNF200 CAPS2 HELB OR7D2 SPN NCMAP SYT15
GLB1L3 P2RX5-TAX1BP3 ICA1L RAB21 RPAP2 CCL22 TAMM41 PTH2R ZNF562 SCART1 MRPL42 ZNF519 WHAMMP2 ANKLE1 BCAS3 FUT1 ZNF19 ACTR3B PLPP2 MPV17L RAD9B ZMYM6 GALR1 GADL1 CCDC198
TMEM182 ZNF766 NRDE2 ZNF620 RP11-124L9.2 RP11-169L17.3 RP11-568K15.1 FAM186A TTC34 RP11-551L14.4 FBXO15 CD226 SLC6A20 GOLGA8R RPS4XP5 DISP2 CRX KIAA0825 NIBAN3 DNAAF1 GSTO2 ZNF557 ZNF471 STRC AP4S1
